GO term: sensory perception of light stimulus
Species: Bos taurus
Database: Gene Ontology annotations
Description: The series of events required for an organism to receive a sensory light stimulus, convert it to a molecular signal, and recognize and characterize the signal. This is a neurological process.
Identifier: GO:0050953
Parent terms: is a sensory perception
Child terms with annotated genes: visual perception (74); detection of light stimulus involved in sensory perception (13)
Aspect: biological process
Evidence codes: IBA biological aspect of ancestor; IEA electronic annotation

Genes annotated directly (1):
- USH1G (USH1 protein network component sans): involved in, IEA; IBA

Genes annotated directly: involved in, IEA (8):
USH1C, ADGRV1, PDE6D, MYO7A, CLRN1, PCDH15, GRM6, CDH23

Further genes annotated to more specific terms (71):
ABCA4, ATF6, BBS2, CABP1, CABP2, CABP4, CABP5, CACNA1F, CEP250, CNGA1, CNGB1, CNGB3, COL1A1, COL2A1, CRYAA, CRYBA1, CRYBA2, CRYBA4, CRYBB1, CRYBB2, CRYBB3, CRYBG3, CRYGA, CRYGB, CRYGC,
CRYGD, CRYGS, DRAM2, GJA3, GJD2, GNAT1, GNAT2, GNAT3, GPATCH11, GPR179, GRK1, GUCA1A, GUCA1B, GUCY2F, IMPG1, IMPG2, KCNK9, LOC538688, NYX, OPA3, OPN1LW, OPN1SW, OPN4, OPN5, PDE6A,
PDE6C, PDE6G, PDE6H, PRCD, PRPH2, RD3, RDH12, REEP6, RGR, RGS9BP, RHO, ROM1, RPE65, RRH, RS1, SLC24A1, SLC4A10, TH, TRPM1, TULP1, WFS1
